# JIMT1

Organism: Homo sapiens
Source: Harmonizome dataset CCLE Cell Line Gene Mutation Profiles
Set type: cell line
Association: gene-cell line associations by mutation of gene in cell line
Measurement: gene mutation by hybrid capture sequencing

Genes (61):
ADAM17 ADAM28 AKAP12 AKAP9 ALS2 ARID1A ASPH BCL3 BCR CASTOR3P CEP43 CLTCL1 COQ8A CXCL12 DIP2C DNAH8 DST EPHA3 EPHB3 ETV1 FASN FLI1 GRIA3 GRIN2A GUCY2C
HNF1A HSP90B1 ILK LAMA1 MAF MAML3 MAP3K1 MAP3K14 MAP4K5 MAPKAPK3 MCF2 MELK NCAM1 NEK3 NFIA NFKB1 NIN NR1H2 PDE4DIP PGGT1B PIK3C2G PIK3CA PINK1 PKHD1 PRKDC
PTPRT RECQL4 SIK3 SPEG STK31 TENM1 TP53 TP63 TRIO TRPM7 VEGFC
